(2E)-Tetradecenoyl-CoA
Homo sapiens, Harmonizome dataset HMDB Metabolites of Enzymes

An acyl-CoA oxoanion arising from deprotonation of the phosphate and diphosphate OH groups of trans-tetradec-2-enoyl-CoA; major species at pH 7.3. (Chemical Entities of Biological Interest Ontology, CHEBI_61405)

Link: http://www.hmdb.ca/metabolites/HMDB03946
Set type: metabolite
Association: protein-metabolite associations by manual literature curation
Measurement: association by literature curation

Genes (103):
AASDH, ACAA1, ACAA2, ACAD10, ACAD11, ACAD8, ACAD9, ACADL, ACADM, ACADS, ACADSB, ACADVL, ACBD3, ACBD4, ACBD5, ACBD6, ACBD7, ACOT1, ACOT11, ACOT2, ACOT4, ACOT7, ACOT8, ACOT9, ACOX1,
ACOX2, ACOX3, ACOXL, ACSBG1, ACSBG2, ACSF2, ACSF3, ACSL1, ACSL3, ACSL4, ACSL5, ACSL6, ACSM1, ACSM2A, ACSM2B, ACSM3, ACSM4, ACSM5, ACSM6, AGPAT1, AGPAT2, AGPAT3, AGPAT4, AGPAT5, ALDH6A1,
AWAT1, AWAT2, BAAT, BCKDHA, BCKDHB, BRD1, DBI, DBT, DGAT1, DGAT2, DGAT2L6, ECHS1, ECI2, EHHADH, FABP2, FABP3, FAR1, FAR2, GCDH, GLYAT, GLYATL1, GLYATL2, GNPAT, GPAM, GPAT2,
GPAT3, GPAT4, HADHA, HADHB, IVD, LCLAT1, LIPC, LPCAT1, LPCAT3, LPCAT4, MECR, MOGAT1, MOGAT2, MOGAT3, NUDT7, PECR, PPARA, PPARD, PPARG, SCD, SLC27A1, SLC27A2, SLC27A3, SLC27A4, SLC27A5,
SOAT1, SOAT2, TRMO
